GO term: regulation of vasoconstriction by circulating norepinephrine
Species: Mus musculus
Database: Gene Ontology annotations
Description: Any process that modulates the frequency, rate or extent of reductions in the diameter of blood vessels as a result of secretion of norepinephrine into the bloodstream.
Identifier: GO:0003117
Synonyms: regulation of vasoconstriction by circulating noradrenaline
Parent terms: is a regulation of vasoconstriction by norepinephrine
Aspect: biological process
Evidence codes: IMP mutant phenotype

Genes annotated directly (1):
- Snta1 (syntrophin, acidic 1): acts upstream of or within, IMP PMID:12600881
